# ZNF599 (zinc finger protein 599)

Organism: Homo sapiens
Source: ChEA3 tissue library, lung
Content: genes co-expressed with the factor in samples of this tissue

Co-expressed genes (300):
ACBD7, CREG2, CCDC38, GRAMD4P3, ZNF396, CTD-2206N4.4, ZNF674, PRR19, CLLU1, ZNF611, PLEKHD1, AGBL4, ZNF8, MPLKIP, RP11-307A17.2, PDE6A, EFCAB11, CTC-281F24.3, RP11-382D8.5, YWHAQP5, SPRYD4, RP11-566K19.12, ZNF431, SLC30A8, DISP2,
PRSS27, ART3, AGXT, ZNF793, PAAF1, C2orf81, RP11-74M13.4, NANOG, RPAIN, CFAP107, CYB5R5, KIR3DX1, ZNF200, STPG1, AQP6, ZNF347, PKD1L2, AC005752.10, KHDC1, LRRC57, RP1L1, HOGA1, FER1L5, ZNF70, SLC13A5,
ZNF99, SPATA33, AC110926.4, CCDC62, MYO15A, STRC, ZNF527, OPRD1, CRYBB2P1, RDH13, RP11-483G21.3, GPALPP1, A1BG, ZNF225, ZNF788P, ASB11, KIAA2012, LPAL2, TPH2, ALG9, ZFP82, AC092933.4, LRTM3, RGMA, AACS,
DCDC1, TCF23, ZNF665, ZNF844, HCAR1, TPRXL, C8orf34, FEM1A, ZBTB8B, SIGLEC8, ZNF506, LYRM4, FAM47E, XKR4, EPS15P1, NIBAN3, NUBPL, STOML1, FAM227B, ZNF773, SLC4A8, SLC24A2, CYP1A2, HRG, KCNJ14,
CHEK2, CTD-2521M24.4, KIF6, ZDHHC24, HTR7P1, CA5A, CATSPERG, SERPINA10, AC004813.1, ABHD1, AIPL1, ZNF234, RP11-308D16.2, RP11-526A4.1, ZKSCAN3, ZNF716, CFAP92, ZNF667, ZNF426, SYCP1, FAM221A, CCDC30, EYS, HYAL4, SPATA31A7,
RP11-231P20.2, XKR9, ORAI2, MYCBPAP, SLC2A5, CHST12, AC008565.1, ZNF568, GLIPR1L2, KCNK6, CHRNA7, RP11-586D19.1, RPL29P25, MTCO3P39, KCNB1, ETFB, USP29, TCP10L3, CMC2, IGHVII-30-43, ZNF585A, REDIC1, PABIR3, DYNAP, MRLN,
MROH7, IGFL4, MCF2L2, PDZD7, TRUB2, RPL3L, ARID3B, GRM4, ARSG, ZNF557, ZNF385C, SCN10A, FBXO24, LRRTM4, WHAMMP3, HAP1, SHC4, ZNF283, MED9, ACSM2A, CFAP97D1, LURAP1, AC008072.1, EML6, ZNF726,
TECRL, RP5-1000K24.2, ABRAXAS1, GSG1, ZNF675, SLC35E3, POTEC, OR4A14P, MGAT4C, RP11-402K9.1, HELB, MPP4, TBC1D32, CHCHD5, RP11-153M7.3, SLC25A45, ZNF519, ZNF785, TMEM192, SEPTIN14, ZCCHC9, GYG2P1, DNAJC28, ZNF850, SLC22A25,
CCDC90B, OSGEP, MTO1, TMPRSS11BNL, GRIN2B, TTC7B, ALG11, FAM106A, SYNPO2L, NLRP12, HAMP, DNM1P46, EFCAB6, RP11-9J18.1, RP1-76C18.1, FOXD4L5, MRPS17P1, PATE4, PACRGL, ZNF556, RP11-169L17.3, C4orf36, KCNN2, FAM227A, TSLIG3C,
KRTAP9-6, INO80C, CT476828.20, PANO1, GNL2, BBS5, NPFFR1, GRM7, RP11-226E21.4, TYRO3, NQO2, SYT5, UTS2B, ABHD12B, SFXN2, ACOT11, RP5-1063M23.3, LPA, TSSC2, EPPIN, GADL1, PIGP, ZNF169, SPATA6L, ZNF383,
SPATA31C1, LDHAL6CP, RAD51D, FRMPD1, FAM90A24, DPY19L2P2, TCEANC2, GINS4, KLHL26, RP11-111M22.2, ZAN, WNT9B, GABRG3, MPV17L, GALR1, FRRS1L, RPS6KA5, RDH16, METTL21A, DUX4L26, SVOP, NME7, DNAJC5B, CEP43, TCAF2,
TBC1D29P, CYB561A3, GTF2IP7, SV2C, PINLYP, ORC6, LYRM7, CATSPER2, UGT8, INSL6, RP11-10O17.1, SLC35A3, HTRA4, CHST6, TRIM73, ANKRD20A3P, NLRP8, LRTOMT, RILPL1, KDM2B, TUNAR, RP11-192H23.4, YAF2, LIX1, CLCN3P1
